# OTP (orthopedia homeobox)

Organism: Homo sapiens
Source: ChEA3 tissue library, lung
Content: genes co-expressed with the factor in samples of this tissue

Co-expressed genes (300):
PRR35, PAWRP1, CICP13, RP11-314A15.3, RP11-402P6.2, RP11-366M4.19, MAGEE2, OR6C3, UQCRC2P1, RSPH6A, KLK15, RP11-534I8.1, RP11-342M1.6, MTND3P13, PDHA2, RP11-59D5__B.3, OR7E160P, LYPLA1P1, USP17L27, USP17L28, USP17L29, USP17L30, ZSWIM2, OR2T6, LIPT1P1,
KRT125P, OR5T3, GLUD1P9, MTND1P28, AP000403.3, AC090954.5, RPSAP68, SSX8P, HIRAP1, RP11-88L20.1, C1QL1P1, KCTD9P6, AC136352.1, RP11-534P19.1, RP11-179G8.1, RP11-344N17.11, KRTAP25-1, PCNAP1, TRIM60P15, AC005255.6, RP11-282M24.1, RP11-768G3.1, NDUFS5P4, ZNF646P1, C11orf40,
OR2AP1, RP11-16P20.2, OR11H2, OR51L1, FATE1, FMO10P, C16orf78, PIGPP4, SNX18P5, RP11-168P6.2, FABP3P2, RP11-344N17.9, RP11-382M14.1, SAGE3P, FOLH1B, ABHD17AP9, LONRF2P2, MAPRE1P3, OR6B3, RP11-182E14.1, MED15P8, CKS1BP5, RP11-501H19.2, CTD-2613O8.1, RP4-591B8.3,
GUCY2F, ACTL9, PCBP2P3, MARK2P13, FTHL17, FAM24A, B3GALNT2P1, ABCD1P2, HMGN1P2, IQCF4P, RP3-431A14.4, ABCB10P3, SLC20A1P3, BTF3P14, CH17-184J24.1, RP11-399F4.1, RP11-959I15.1, RP11-126O22.9, RPL32P35, RP11-468N14.5, GFRA4, P2RY10BP, MRPS15P1, SLC22A12, RP11-104H15.12,
OR10AE3P, FAM8A6P, RP11-626K17.5, RP11-309P22.1, IFNA16, HORMAD2, RP11-560G2.2, CROCCP1, KIF4B, OPN1MW3, OR4K15, CTD-2139B15.1, USP17L4, RP11-49P4.7, HNRNPA1P9, AC018880.1, VN2R3P, AC005307.3, CALR3, PITX3, UNCX, RP11-1042B17.2, AC018892.9, RP11-474G23.1, RP11-613E4.5,
H2BC26, DNAJB8, SUPT20HL2, DDX12P, KYNUP2, RP11-365D23.4, PPIAP17, OR4F7P, OR5B19P, TAF13, VAX2, OR8B9P, CICP20, CTB-60B18.22, TFAP2C, OR52N3P, PSKH2, OR10G6, RPL35P6, OR2F2, USP17L24, USP17L25, USP17L26, GOLGA8EP, RP11-433P17.1,
RP11-109L13.5, DUX4L33, MAPK6P4, GBX2, SLC34A1, AC145212.1, AC006486.9, DUX4L34, RP11-380I10.3, CEACAMP1, ABCC11, RP11-475E11.9, OR13A1, AC006538.4, CDCA3, HAPLN2, OR2AG1, ZNF114P1, TUBB4BP5, RNF152P1, TMEM174, H2BC13, ZNRF2P3, RP11-390F10.3, FAM90A18,
FAM90A19, RP11-326A19.2, THEMIS3P, KRTAP9-12P, WBP1LP11, FTLP13, NODAL, AC092638.1, ARL2BPP8, RP11-96L14.8, PRAMEF15, RPS6KB2, DAP3, PUS1, PRAMEF22, CTD-2014B16.1, BRS3, RPSAP34, AURKB, RRP7BP, NUTF2P7, MTND4P27, MIOXP1, PCNPP2, H2AC3P,
RP11-684B2.5, GAS2L1P1, WDR70, RP11-536C10.21, ADRA2C, HSD3BP2, ATXN7L2, SPATA31F2P, RP11-667M19.5, RP11-445P17.5, TCHH, RP11-372K20.1, DHX37, KLF14, CH507-254M2.5, RP11-529A4.15, RP11-589N15.1, BOLA2P1, POM121L3P, OR14C36, CCDC142, RP11-192B18.1, KLF2P3, TRIM64DP, PRAMEF34P,
RTEL1, OR10G4, PTCD3, OR5B3, ITIH6, EXOSC3, KRT8P26, FAM166AP6, AF131216.1, CTB-14A14.2, CT62, HJURP, KRT18P54, RPL19P18, CTC-499B15.1, OR4L1, RPL5P27, GARIN3, SPRR2B, H2AC10P, MIR1915HG, MECR, RP11-696L21.2, OR2T12, EI24P3,
RP5-862P8.3, GUCY2GP, KRTAP8-3P, TROAP, RP5-998G20.1, RP11-325M4.2, RP13-147D17.1, KCNK15, RBM15, RP11-746P2.6, ZNF786, LRPPRC, RP11-54P19.1, SLC25A6P5, MTND1P24, FEM1AP2, GPHN, KHDC4, H2BC7, ANKRD63, TMEM89, H3C8, H2AC11, OR51I2, SULT4A1,
WDR4, CT47B1, SPO11, AC018712.2, OR5BM1P, CROCCP2, CICP11, ADGRF3, RP11-955H22.4, RCC1, NXPE2P1, RP13-539F13.2, ABC9-43961700F1.1, MTHFD2P6, VSIG8, MTND5P35, FKBP4P1, KRTAP6-3, RPL9P15, OR6C1, HCG4P5, C19orf81, OR4E1, UFSP1, DUX4L28
